Pineocytoma
Homo sapiens, Enrichr library Rare Diseases GeneRIF ARCHS4 Predictions

Set type: genes associated with a disease
Resource: https://www.ncbi.nlm.nih.gov/gene/about-generif

Genes (200):
ABCA12, ABCC8, ACLY, ADCYAP1, ADGRF4, AFF4, AKAP11, AP1G1, AP1M2, ARFGEF1, ARFGEF2, ARFGEF3, ARHGAP35, ARHGEF12, ARHGEF5, BCAS3, CAND1, CAPRIN1, CBX6, CD46, CDC42BPA, CDC50B, CDCP1, CDH3, CEP350,
CERS6, CHGB, CLTC, CNOT12, CPE, CSDE1, CSNK1A1, CTNNB1, CTNND1, DIP2B, DLG1, DLG5, DNAJC22, DNAJC3, DSC3, DSG2, DSP, DST, DYNC1H1, EAF1, EHF, EIF4G1, ELAPOR1, ENPP5, EPN3,
ERBB3, ERO1B, ESRP1, ESRP2, FAM76A, FNIP1, FXYD2, G6PC2, GAD2, GALNT3, GCG, GLG1, GNAS, GRHL2, GSK3B, GSTO2, GTF2I, HACD2, HECTD1, HOOK1, HUWE1, IAPP, IGSF3, INS, IQANK1,
IRF6, JUP, KCNMB2, KCTD3, KIF5B, KRT18, KRT8, KRT80, LARP1, LARP4B, LCOR, LIN7C, LRP11, LURAP1L, MAL2, MAP3K9, MARVELD2, MCCC2, MED13, MED13L, MOB1B, MYO1B, MYO5B, MYO5C, MYO6,
NCKAP1, NCOA3, NECTIN1, NEUROD1, NF1, NIPAL1, NKX2-2, OCLN, PAK2, PALS2, PANK3, PAPOLA, PATJ, PCSK1, PCSK2, PDZD8, PERP, PFKFB2, PIP5K1A, PNPO, PPL, PPP6R3, PRELID3B, PROM2, PTPN11,
PTPN3, PTPRK, QPCT, R3HDM2, RAB22A, RAB25, RAB3B, RAD23B, RALGAPA1, RALGAPB, RAPH1, REEP3, RGPD5, RIN2, RPS6KB1, SACK1B, SACK1F, SACK1G, SACK1H, SAMD12, SAR1B, SCG3, SCG5, SCGN, SDC1,
SEC16A, SEC22B, SEL1L, SIPA1L3, SLC30A8, SLC35F5, SLC38A1, SLC39A6, SLC39A9, SLC7A1, SLC7A2, SLK, SPINT1, SPTSSB, SRPRB, SSR1, STRN3, STT3A, SYT14, TACSTD2, TBC1D24, TCF20, TJP1, TM4SF4, TM9SF3,
TMED4, TMED6, TMEM263, TNKS2, TOM1L1, TP63, TPD52, TRA2A, TRIM37, TRIP11, TSPYL1, TTC39A, TTR, TUFT1, TULP4, TWF1, UCN3, USP32, VPS13C, WDFY3, ZC3H11A, ZDHHC2, ZDHHC20, ZKSCAN1, ZNF217
